BSPRY
Homo sapiens, miEAA, miRTarBase mature

microRNAs (17):
hsa-miR-6854-5p, hsa-miR-424-5p, hsa-miR-5695, hsa-miR-195-5p, hsa-miR-6838-5p, hsa-miR-497-5p, hsa-miR-383-3p, hsa-miR-888-5p, hsa-miR-15b-5p, hsa-miR-519d-5p, hsa-miR-16-5p, hsa-miR-5690, hsa-miR-15a-5p, hsa-miR-515-5p, hsa-miR-499b-5p, hsa-miR-519e-5p, hsa-miR-330-3p
